Gene list: angioblast cell migration (GO:0035476)
Species: Danio rerio
Database: FishEnrichr library GO Biological Process 2018
Set type: genes annotated to a Gene Ontology biological process

Genes (13):
ecscr, smo, apln, isl2a, ephb4a, aplnrb, plxnd1, vegfaa, meis1b, aplnra, myo6a, efnb2a, apela
